Gene list: MP:0000913 abnormal brain development
Species: Mus musculus
Database: Enrichr library MGI Mammalian Phenotype 2017
Set type: genes associated with a phenotype

Genes (93):
Apaf1 Apc Aspm Btaf1 Casp9 Cdh2 Chd7 Chrd Col2a1 Commd1 Dhcr7 Disp1 Dlc1 Dll1 Dlx5 Dlx6 Drd2 Elp1 Eml1 En1 Fbxw7 Foxc1 Foxj1 Foxq1 Fuz
Gpt2 Grhl3 Gsx2 Gtf2i Gtf2ird1 Hes1 Hgs Hic1 Hira Hoxa2 Hoxb2 Hsd17b7 Id4 Ift172 Ipmk Jmjd6 Kcna1 Kdm6a Kitl Kras Lama5 Lamc1 Lhx1 Lmo4 Lmx1b
Lrp8 Magoh Mapk7 Marcks Mcph1 Mecp2 Mid1 Mlst8 Ncoa6 Ndst1 Nodal Nr6a1 Pax2 Pax6 Pcnt Pdpk1 Pgap1 Phgdh Piga Plp1 Pomgnt1 Pten Rapgef2 Rfx4 Rgma
Rnf111 Slk Smad5 Sptbn1 Ssbp3 Tcf4 Tcf7l1 Tgif1 Trpm6 Ttbk2 Tulp3 Ubr5 Uchl5 Vangl2 Vldlr Wasf1 Ybx1 Zic2
